ZNF521 (zinc finger protein 521)
Homo sapiens, ChEA3 tissue library, lung

Content: genes co-expressed with the factor in samples of this tissue

Co-expressed genes (300):
RP11-758N13.3, RP11-416L21.1, RP5-1068B5.1, OR7E39P, KCTD9P4, RPS24P6, OR7E43P, RPS24P8, CLDN22, PFKFB1, DAPL1, PIAS1, SLC7A13, RP11-244F12.1, BTBD18, EXPH5, RP3-393P12.1, TTBK2, LDHBP1, RP11-234N17.1, RPL12P17, SLC9B1, EPHA10, SKP1P1, KCTD9P2,
ZNF180, PGBD1, PRMT8, CFAP418, PXDN, RPL12P10, RP11-52B19.10, KCNH6, CDKL5, RP13-383K5.4, ZNF548, MAGED1, STKLD1, GARIN2, TLCD5, TSLIG2, EPM2AIP1, SNRPFP1, PDCD7, BHMT, ZNF516, SCN3B, QTRT1, GPAM, CNPY4,
CC2D1A, MTCO3P21, CAPNS2, C6orf141, GS1-309P15.4, CYP17A1, LAMA4, AIRE, CTD-2124B8.2, AC063976.7, SEPTIN9, RP11-346D6.4, RABEP2, LNPK, LRCH2, GAL3ST4, FCF1P2, USP47, CHEK1, ALG1L9P, F2RL2, TBX6, ARMCX2, ZNF90P1, OSR1,
DDR2, MRAS, RBFOX2, WDR5B, ETFA, GBA2, APTX, PTK7, TNFRSF19, NPHS1, NDUFS6, MCC, USP46, MED31, ZNF764, PPP1R8, VASH2, ZNF641, SPATA1, PDHX, ZNF35, ZCCHC24, ASB1, AP000275.65, SLC24A5,
MYOZ3, FBXL7, RUNX1T1, CFAP299, IFT22, FBN1, RP11-941H19.2, PDZRN3, G6PC2, INSC, TRIM5, RPL7P41, ADGRA2, CHN1, GTF2IP1, RPL31P2, TSPAN9, PAMR1, PCOLCE, NCCRP1, RP11-362F19.2, SPSB4, NYNRIN, SGCD, HOATZ,
KCNJ8, EFEMP2, GRM6, CCDC102B, CPED1, LRRC17, RP11-531F16.3, SH3PXD2A, BNIPL, TBX5, FZD7, COL3A1, MYLK, SEMA6D, ZNF154, MSRB2, RPS25, DZIP1, NADK2, MGC2752, RP11-3D23.1, TCF4, CACNG3, ZNF747, ITGA9,
TMEM220, PDGFRA, PPIL3, SLC30A4, POLM, RHOJ, IRAG1, TMEM47, TRIM68, FAP, PLAGL1, PIEZO2, RP11-486A14.1, ZNF594, SFMBT1, CTB-50L17.14, LMO4, PARVA, FAT4, RP11-274B21.2, RB1, GLI3, SLC2A10, SEPTIN11, DCHS1,
MASP2, MMP2, RP1-283E3.4, COL5A1, TRIL, PCDH18, UBE2K, TCF21, GPX7, DENND2A, SVEP1, C6orf163, PARD6G, KALRN, GSTM1, GPR161, PCDHGB7, NID1, GLT8D2, PLPPR4, CPT1C, ADAMTS7, HIPK2, TET1, ACAD8,
PDE5A, SCN9A, PRKG1, EMILIN1, MOSMO, IL17RD, MAGED4B, ZBTB8B, CCDC50, RSPH3, PRSS35, COL13A1, TYW3, TSHZ3, SFRP1, CTTNBP2, RFTN2, FZD1, PRSS12, SLC35E2B, ATP7B, ZNF106, GGCX, SEC31A, ZNF613,
ZKSCAN1, GTF2IP11, DACT1, ALDH9A1, FAM114A1, OLFML3, PTPRK, CCDC8, C14orf132, TIAM2, FKBP7, NDUFB5, FKBP10, SGIP1, SNCAIP, COL16A1, TRAK2, DSTYK, PCDHB11, DIP2C, CCDC163, CRYBG3, PCDHGC3, RBSN, ANXA6,
COL14A1, ARID4B, TBX3, TSPAN5, ADAMTS5, VSTM4, ALDH1L2, HCFC2, RP11-248J23.5, ADAMTS2, VSTM2A, C1orf210, CLMP, GLT8D1, RP11-805L22.2, FAM171A1, NPR2, LTBP1, ROR2, ST13P5, NKTR, BNC2, ZC3H11A, LONP2, PCDHGB3,
TMEM268, SMAD5, ZNF2, EFS, PODNL1, CCBE1, ECM1, PURA, ZNF844, ZNF215, MPDZ, SEPTIN8, HRAS, COL6A3, TTC3, PRICKLE2, HSPBAP1, B3GALT2, TBX2, WNT5A, RP11-475C16.1, PTPRG, PRKD3, WNT2, LPAR1
